# ZNF354B (zinc finger protein 354B)

Organism: Homo sapiens
Source: ChEA3 tissue library, brain
Content: genes co-expressed with the factor in samples of this tissue

Co-expressed genes (300):
WDR74, TMSB4XP6, LRP1B, BTBD8, ZNF483, GXYLT1P3, CTB-127M13.1, NRSN1, MAPK9, SYNE1, KCNMA1, RPL39P29, ATRNL1, FMN1, HERC1, RYR2, SHC3, FRMPD4, MYCBP2, ERC2, OTOGL, UNC80, RP11-667F9.1, SPTBN1, ADGRB3,
MAP2, C4orf50, RIMBP3, ARHGEF12, MRTFB, SLC4A10, SMG1P1, MYO5A, DLG2, TMOD2, GRIA2, UNC13C, RAPGEF4, STXBP5L, NEDD4, KALRN, NALCN, AKT3, DMD, ANK2, RIMS1, VPS13D, PCLO, NRXN1, LRRC7,
KPNA5, SAMD12, PTPRT, GRM5, CSMD1, PAK3, VPS13C, ARHGAP20, KCNS2, GRIN2B, GRIK2, TNIK, CDKL5, CSMD3, SCN8A, SCN2A, LRRK2, EPHA6, ATP13A4, KCNH1, NEGR1, PIK3R1, JAKMIP1, SLC8A1, AC090625.1,
GPR179, GRIN2A, HIVEP2, ERBB4, PPFIA2, FAM169A, TTN, BLTP1, TNR, TBC1D8B, AKAP11, RASGRF2, RIMS2, REPS2, MLIP, ATXN1, DOK6, RP6-60B16.1, AC000041.8, DMXL2, GDA, BLOC1S6, ERICH3, AKT2, GABRB1,
LONRF2, AC091304.1, CTD-2031P19.4, RPL41P5, SORL1, ZNF831, THRB, GPRASP1, PDE4DIP, SMARCA2, NBEA, PLCB1, MEF2C, MACF1, IQCJ, HYDIN2, SMG1P3, CSRNP3, TMEM132B, ATP9B, STXBP5, AC098826.5, KCNB1, DIO2, NSFP1,
TMEM45A, ARHGAP21, MDGA2, WDFY3, DST, SYT16, RP11-459O16.7, PEX5L, CHL1, GABRA2, ADGRL3, AJAP1, FBXW7, MCF2L2, ZNF727, GABRG1, ZDHHC23, GRIA3, SPTAN1, GABRB2, KCTD16, DNAH7, SERTM1, PRKCB, CREG2,
DGKI, RAPGEF2, CACNA1E, DOCK9, KCNH5, RPL13AP5, CNTN1, TRHDE, VPS13A, ANKRD36BP2, ARHGAP32, FUT9, NFAT5, RYR3, EXOC6B, IRAG2, ITPR1, EPS15, CDH9, KIAA1328, RGPD8, ATP7B, FTO, SGIP1, GABRA4,
DOCK3, KCNQ5, AP000769.1, MAP3K5, MAN1A2, SULT1B1, ARHGAP26, ATP8B4, HECW2, SLC38A6, MAPK10, VSNL1, C1QL3, ANK3, NTRK3, KCNN2, WI2-1896O14.1, KCNC2, RP11-47I22.4, SCN1A, CNTN3, FAM135B, PCDH9, R3HDM1, MAGI2,
LRFN5, CACNA1C, PPP4R4, SLC8A3, ARHGEF9, RXFP1, OXR1, MEPE, NR3C2, HOMER1, CTNNA2, KIF5C, KIAA1549L, CACNA2D3, FRY, RP11-556G22.1, DOP1A, NAV3, CNTN5, ARAP2, SV2B, SLC7A14, RGS7BP, LYST, SORBS1,
MYO9A, UBR3, APC, TLN2, DLGAP2, CNKSR2, RGPD6, RAB27B, FAT3, GPR61, NF1, ITPR2, ZNF804B, CLSTN2, RANBP3L, KCNA2, AK5, ARFGEF3, HTR1F, DPY19L2P1, RORB, GUCY1A2, PTPN11, PURA, PSD3,
WDR17, RP11-266K4.1, RALGAPA1, CIT, ASH1L, PEG3, RABGAP1L, BIVM-ERCC5, SLC1A2, IPCEF1, NETO1, HS6ST3, CCDC7, RP11-146D12.6, RP11-327I22.3, CFAP54, KIF1B, SLC22A10, ARHGAP5, LMO3, NDUFS1, ZBBX, CACNB4, GLRA3, DOCK4,
CPEB3, AC026348.1, DCAF6, RAB3C, AC011330.5, CCDC144A, GOLGB1, NTRK2, ANKS1B, DCLK1, EPB41L2, ST8SIA3, SGTB, MYRIP, FAM241A, ATP8A1, AMY2B, KIAA0319, GPR75, B3GALT2, RPS29P22, FRRS1L, ADAM22, HCN1, TACC1
